Organism: Homo sapiens
Source: ChEA3 tissue library, lung
Content: genes co-expressed with the factor in samples of this tissue

Co-expressed genes (300):
ZNF26, HNRNPA1P54, TNRC6B, ZNF506, ZNF891, ZDHHC15, ZNF333, ACSF3, AP1M1, ZNF483, ZNF527, TTC7B, INTS6, GPALPP1, LCLAT1, FBXO48, PGBD4, DNASE1, BTBD9, SLC25A45, USP8, SHPRH, MDM4, TRIM38, RPS6KA5,
SLC35E3, AGO3, TCEANC2, CHST12, TRIM72, HELB, ZNF493, ZNF426, ZNF562, RP11-1023L17.2, CCDC144BP, MBD5, METTL21A, CA5B, ZNF268, ZNF37BP, YIPF4, DDHD1, ATXN3, ZBTB25, KCNMB1, SPATA6L, MMS22L, RP11-9J18.1, FBXL20,
MTO1, XKR4, CRYBB2P1, CRPPA, ZNF445, PLCE1, SCAND2P, AAK1, OPHN1, ATP6V0A2, NPFFR1, ZNF557, SLC30A4, CCDC30, AC073333.1, NAALADL2, KCNB1, FEM1A, PIAS2, C2CD3, CLN5, ZC3H11D, FAM228B, ZNF546, NEGR1,
INTU, MPV17L, KIN, CYP3A5, STXBP4, GDPGP1, C4orf36, PARP15, ZNF793, ERVW-1, PDE11A, NOPCHAP1, ADAM32, RAD51D, RP11-307A17.2, SRGAP1, MTRFR, SHISA9, ARHGEF9, PLEKHA3, ACOT11, C15orf40, MYLK3, PDE6A, NANOG,
A1BG, CFAP69, ATP9B, ANKS1B, SLC38A9, TAF8, ASB3, CCDC122, ASPA, KCNC4, KIF6, ZNF429, INO80C, TTC34, AP3B2, NFX1, ODF2L, REV3L, ZNF471, ME2, ZNF124, C3orf70, RP11-536C10.3, THUMPD1, CNR2,
WDPCP, HINFP, CYB5R5, ACSM2A, KIR3DX1, KLHL33, FRK, FAM241A, ADAMTSL3, CCDC144A, EFCAB3, PCDHA4, FBXO15, KPNA5, ALG11, FSIP2, MYO15A, ZBTB20, LINC02898, CYP46A1, ABCC9, ZKSCAN3, NEDD4, HEMK1, NXNL2,
MCF2L2, TBC1D32, DR1, EYS, TMEM212, SULT1B1, MGAT4C, TCAF2, TEX9, CCDC169, GPLD1, RPAP2, ZSCAN30, SLFN12L, NRDE2, C4BPB, TECRL, GTF2IP13, SFXN2, CA5A, RP11-192H23.4, RDH16, RP11-10O17.1, CICP27, KIAA1328,
SLC60A2, TBCK, PGBD2, ZNF280D, AL136097.1, CYB5R4, MIPOL1, DMAC2L, ARSG, COL19A1, RP11-484L7.2, AC000367.1, NHLRC2, SPATA17, GABPB2, POLR2J3, VPS53, RGMA, FTO, CACNB4, SZT2, ABHD18, PPIP5K2, WTIP, TEX35,
DYNAP, PCDH9, PUS7L, HYKK, ZNF8, CCDC125, ORC4, EPB41L4A, ZNF519, GRIN2B, ABCA9, SLITRK5, CEP43, UNC80, GADL1, RP11-47I22.4, TRIM73, FAM221A, ZNF570, S100PBP, HLA-DQA1, RASEF, ZNF200, KSR2, HTRA4,
ARIH1, ZNF70, PGM5P2, RP11-111M22.2, HTN1, LRRC57, SUZ12P1, CSPG4P12, SFT2D2, CYSLTR1, GSG1, RNF115, SPTLC3, CATSPER2, ZBTB8B, THAP6, AL023806.1, DPY19L2P2, NAPG, USP33, GK5, SCART1, TPH2, PIK3C3, CFAP54,
SERPINA10, XPNPEP3, APOL4, AC004813.1, FGF13, CYB561A3, VPS13B, CHP2, MOGAT3, B4GALNT2, SEPTIN14, ZNF652, MAB21L3, LYRM7, LPIN1, ANKLE1, TMEM182, TIGD1, ORAI2, PLXDC1, AP002962.1, NIBAN3, IGHVII-30-43, PPM1K, DOCK7,
ZNF555, TMC2, ZNF556, UTS2B, CPN2, EPPIN, RP11-308D16.2, IGFL4, PKD1L2, PDE12, BCAS3, RGPD5, L2HGDH, BCAS4, CAPS2, RP5-1000K24.2, ICA1L, ZNF670-ZNF695, NKAP, ZNF397, RP1-76C18.1, PPARA, ABRAXAS1, ZFP14, EXOSC6

Transcription factor: KAT7 (lysine acetyltransferase 7)
